# PMC11172987__F2

Organism: Homo sapiens
Source: Harmonizome dataset PFOCR Pathway Figure Associations 2024
Set type: pathway
Association: protein-pathway associations extracted from figures in published literature
Measurement: association by literature curation

Host Cell Death and Modulation of Immune Response against Mycobacterium tuberculosis Infection (Pathway Figure Optical Character Recognition, )

Genes (7):
- IFNAR1 (interferon alpha and beta receptor subunit 1)
- IFNAR2 (interferon alpha and beta receptor subunit 2)
- IRF9 (interferon regulatory factor 9)
- JAK1 (Janus kinase 1)
- STAT1 (signal transducer and activator of transcription 1)
- STAT2 (signal transducer and activator of transcription 2)
- TYK2 (tyrosine kinase 2)

Study: PMC11172987
Link: https://pfocr.wikipathways.org/figures/PMC11172987__F2.html
